regulation of ceramide biosynthetic process
Mus musculus, miEAA, miRPathDB GO Biological process mature

microRNAs (6):
- mmu-miR-125b-2-3p
- mmu-miR-148a-3p
- mmu-miR-148b-3p
- mmu-miR-152-3p
- mmu-miR-1960
- mmu-miR-201-5p
